Set: factor viii deficiency
Species: Homo sapiens
Database: Harmonizome dataset GWASdb SNP-Disease Associations
Description: An X-linked disease that has_material_basis_in Factor VIII deficiency, which results in the formation of fibrin deficient clots which makes coagulation much more prolonged. The disease is inherited as an X-linked recessive trait. (Human Disease Ontology, DOID_12134)
Link: http://jjwanglab.org/gwasdb/gwasdb2/gwasdb2/go_trait/DOID:12134
Set type: disease
Association: gene-disease associations by manual GWAS curation
Measurement: genetic association by data aggregation from genome-wide association and other genetic association studies

Genes (22):
- F7 (coagulation factor VII)
- ABO (ABO, alpha 1-3-N-acetylgalactosaminyltransferase and alpha 1-3-galactosyltransferase)
- F10 (coagulation factor X)
- SURF4 (surfeit 4)
- HNF4A (hepatocyte nuclear factor 4 alpha)
- PROCR (protein C receptor)
- GCKR (glucokinase regulator)
- VWF (von Willebrand factor)
- SURF2 (surfeit 2)
- APOA5 (apolipoprotein A5)
- ZPR1 (ZPR1 zinc finger)
- PRKCQ (protein kinase C theta)
- BUD13 (BUD13 spliceosome associated protein)
- EPB41L4A (erythrocyte membrane protein band 4.1 like 4A)
- ASIC2 (acid sensing ion channel subunit 2)
- STAB2 (stabilin 2)
- ANKRD6 (ankyrin repeat domain 6)
- CDH2 (cadherin 2)
- VAV2 (vav guanine nucleotide exchange factor 2)
- ESR1 (estrogen receptor 1)
- DBH (dopamine beta-hydroxylase)
- NRG1 (neuregulin 1)
